Organism: Saccharomyces cerevisiae S288C
Source: Saccharomyces Genome Database phenotype annotations

Genes whose perturbation gives this phenotype (127):
- TSC3 (Tsc3p): null, systematic mutation set PMID:16911514
- THR4 (threonine synthase THR4): null, systematic mutation set PMID:16911514
- VPS25 (ESCRT-II subunit protein VPS25): null, systematic mutation set PMID:16911514
- HTL1 (Htl1p): null, systematic mutation set PMID:16911514
- OCH1 (initiation-specific alpha-1,6-mannosyltransferase): null, systematic mutation set PMID:16911514
- VPS1 (dynamin-like GTPase VPS1): null, systematic mutation set PMID:16911514
- RNY1 (ribonuclease T2): null, systematic mutation set PMID:16911514
- VPS5 (sorting nexin 1): null, systematic mutation set PMID:16911514
- ECM7 (Ecm7p): null, systematic mutation set PMID:16911514
- POS5 (NADH kinase): null, systematic mutation set PMID:16911514
- CCS1 (copper chaperone CCS1): null, systematic mutation set PMID:16911514
- VMA4 (H(+)-transporting V1 sector ATPase subunit E): null, systematic mutation set PMID:16911514
- RGP1 (Rgp1p): null, systematic mutation set PMID:16911514
- GLY1 (threonine aldolase GLY1): null, systematic mutation set PMID:16911514
- BUD23 (18S rRNA (guanine1575-N7)-methyltransferase): null, systematic mutation set PMID:16911514
- VMA6 (H(+)-transporting V0 sector ATPase subunit d): null, systematic mutation set PMID:16911514
- VPS35 (retromer subunit VPS35): null, systematic mutation set PMID:16911514
- SEC28 (coatomer subunit epsilon): null, systematic mutation set PMID:16911514
- PEP7 (phosphatidylinositol-3-phosphate binding protein): null, systematic mutation set PMID:16911514
- PEP5 (tethering complex subunit PEP5): null, systematic mutation set PMID:16911514
- BST1 (Bst1p): null, systematic mutation set PMID:16911514
- VPS9 (guanine nucleotide exchange factor VPS9): null, systematic mutation set PMID:16911514
- VMA13 (H(+)-transporting V1 sector ATPase subunit H): null, systematic mutation set PMID:16911514
- CNB1 (calcineurin regulatory subunit B): null, systematic mutation set PMID:16911514
- YNL296W: null, systematic mutation set PMID:16911514
- CCH1 (calcium channel protein CCH1): null, systematic mutation set PMID:16911514
- DRS2 (aminophospholipid-translocating P4-type ATPase DRS2): null, systematic mutation set PMID:16911514
- RCY1 (Rcy1p): null, systematic mutation set PMID:16911514
- ERG2 (C-8 sterol isomerase ERG2): null, systematic mutation set PMID:16911514
- WHI3 (mRNA-binding protein WHI3): null, systematic mutation set PMID:16911514
- MRF1 (Mrf1p): null, systematic mutation set PMID:16911514
- HHY1 (Hhy1p): null, systematic mutation set PMID:16911514
- VMA7 (H(+)-transporting V1 sector ATPase subunit F): null, systematic mutation set PMID:16911514
- COG5 (Golgi transport complex subunit COG5): null, systematic mutation set PMID:16911514
- VPS15 (ubiquitin-binding serine/threonine protein kinase VPS15): null, systematic mutation set PMID:16911514
- LTV1 (ribosome biogenesis protein LTV1): null, systematic mutation set PMID:16911514
- BUR2 (Bur2p): null, systematic mutation set PMID:16911514
- VMA16 (H(+)-transporting V0 sector ATPase subunit c''): null, systematic mutation set PMID:16911514
- FUR4 (uracil permease): null, systematic mutation set PMID:16911514
- MON2 (Mon2p): null, systematic mutation set PMID:16911514
- VPS3 (CORVET complex subunit VPS3): null, systematic mutation set PMID:16911514
- VPS63 (Vps63p): null, systematic mutation set PMID:16911514
- VPS20 (ESCRT-III subunit protein VPS20): null, systematic mutation set PMID:16911514
- OST4 (olichyl-diphosphooligosaccharide--protein glycotransferase OST4): null, systematic mutation set PMID:16911514
- ERG4 (delta(24(24(1)))-sterol reductase): null, systematic mutation set PMID:16911514
- VMA2 (H(+)-transporting V1 sector ATPase subunit B): null, systematic mutation set PMID:16911514
- POP2 (CCR4-NOT core DEDD family RNase subunit POP2): null, systematic mutation set PMID:16911514
- SHE4 (She4p): null, systematic mutation set PMID:16911514
- MTQ2 (S-adenosylmethionine-dependent methyltransferase): null, systematic mutation set PMID:16911514
- YOR331C: null, systematic mutation set PMID:16911514
- TRS65 (Trs65p): null, systematic mutation set PMID:16911514
- SAC1 (phosphatidylinositol-3-phosphatase SAC1): null, systematic mutation set PMID:16911514
- VPS51 (Vps51p): null, systematic mutation set PMID:16911514
- PRS3 (ribose phosphate diphosphokinase subunit PRS3): null, systematic mutation set PMID:16911514
- NHX1 (bifunctional K:H/Na:H antiporter NHX1): null, systematic mutation set PMID:16911514
- PBS2 (mitogen-activated protein kinase kinase PBS2): null, systematic mutation set PMID:16911514
- CLC1 (clathrin light chain CLC1): null, systematic mutation set PMID:16911514
- VPH2 (Vph2p): null, systematic mutation set PMID:16911514
- SLT2 (mitogen-activated serine/threonine-protein kinase SLT2): null, systematic mutation set PMID:16911514
- VPS45 (Vps45p): null, systematic mutation set PMID:16911514
- HOM2 (aspartate-semialdehyde dehydrogenase): null, systematic mutation set PMID:16911514
- VMA5 (H(+)-transporting V1 sector ATPase subunit C): null, systematic mutation set PMID:16911514
- THR1 (homoserine kinase): null, systematic mutation set PMID:16911514
- VPS21 (Rab family GTPase VPS21): null, systematic mutation set PMID:16911514
- RIC1 (Ric1p): null, systematic mutation set PMID:16911514
- VPS61 (Dubious open reading frame; unlikely to encode a functional protein, based on available experimental and comparative sequence data; not conserved in closely related Saccharomyces species; 4% of ORF overlaps the verified gene RGP1; deletion causes a vacuolar protein sorting defect): null, systematic mutation set PMID:16911514
- FYV8 (Fyv8p): null, systematic mutation set PMID:16911514
- SUR1 (mannosylinositol phosphorylceramide synthase catalytic subunit SUR1): null, systematic mutation set PMID:16911514
- RPB9 (DNA-directed RNA polymerase II core subunit RPB9): null, systematic mutation set PMID:16911514
- SPC72 (gamma-tubulin complex subunit SPC72): null, systematic mutation set PMID:16911514
- HSP150 (heat shock protein HSP150): null, systematic mutation set PMID:16911514
- MID1 (Mid1p): null, systematic mutation set PMID:16911514
- CTK3 (Ctk3p): null, systematic mutation set PMID:16911514
- RGD1 (GTPase-activating protein RGD1): null, systematic mutation set PMID:16911514
- CSG2 (mannosylinositol phosphorylceramide synthase regulatory subunit): null, systematic mutation set PMID:16911514
- LEM3 (Lem3p): null, systematic mutation set PMID:16911514
- YEL045C: null, systematic mutation set PMID:16911514
- GUP1 (O-acyltransferase): null, systematic mutation set PMID:16911514
- VAM10 (Vam10p): null, systematic mutation set PMID:16911514
- SLA2 (Sla2p): null, systematic mutation set PMID:16911514
- ILV1 (threonine ammonia-lyase ILV1): null, systematic mutation set PMID:16911514
- ERG6 (sterol 24-C-methyltransferase): null, systematic mutation set PMID:16911514
- HFI1 (Hfi1p): null, systematic mutation set PMID:16911514
- VPS34 (phosphatidylinositol 3-kinase VPS34): null, systematic mutation set PMID:16911514
- HOG1 (mitogen-activated protein kinase HOG1): null, systematic mutation set PMID:16911514
- SNF12 (Snf12p): null, systematic mutation set PMID:16911514
- ERG24 (delta(14)-sterol reductase): null, systematic mutation set PMID:16911514
- ASC1 (40S ribosomal protein RACK1 ASC1): null, systematic mutation set PMID:16911514
- MET18 (Met18p): null, systematic mutation set PMID:16911514
- YGL007C-A (uncharacterized protein): null, systematic mutation set PMID:16911514
- SNF7 (ESCRT-III subunit protein SNF7): null, systematic mutation set PMID:16911514
- BUD32 (serine/threonine protein kinase BUD32): null, systematic mutation set PMID:16911514
- HMF1 (putative isoleucine biosynthesis protein HMF1): null, systematic mutation set PMID:16911514
- YPT6 (Rab family GTPase YPT6): null, systematic mutation set PMID:16911514
- SWI3 (Swi3p): null, systematic mutation set PMID:16911514
- RAD6 (E2 ubiquitin-conjugating protein RAD6): null, systematic mutation set PMID:16911514
- TRK1 (Trk1p): null, systematic mutation set PMID:16911514
- PEP3 (tethering complex subunit PEP3): null, systematic mutation set PMID:16911514
- GAS1 (1,3-beta-glucanosyltransferase GAS1): null, systematic mutation set PMID:16911514
- VPS29 (retromer subunit VPS29): null, systematic mutation set PMID:16911514
- VMA3 (H(+)-transporting V0 sector ATPase subunit c): null, systematic mutation set PMID:16911514
- BRP1 (Brp1p): null, systematic mutation set PMID:16911514
- PAF1 (Paf1p): null, systematic mutation set PMID:16911514
- VPS36 (ESCRT-II subunit protein VPS36): null, systematic mutation set PMID:16911514
- ROX3 (Rox3p): null, systematic mutation set PMID:16911514
- VPS16 (tethering complex subunit VPS16): null, systematic mutation set PMID:16911514
- TLG2 (t-SNARE syntaxin TLG2): null, systematic mutation set PMID:16911514
- TYR1 (prephenate dehydrogenase (NADP(+))): null, systematic mutation set PMID:16911514
- CDC40 (Cdc40p): null, systematic mutation set PMID:16911514
- SRV2 (adenylate cyclase-binding protein): null, systematic mutation set PMID:16911514
- PEP8 (retromer subunit PEP8): null, systematic mutation set PMID:16911514
- BAP2 (branched-chain amino acid permease BAP2): null, systematic mutation set PMID:16911514
- ARO2 (bifunctional chorismate synthase/riboflavin reductase): null, systematic mutation set PMID:16911514
- ARO1 (pentafunctional protein ARO1p): null, systematic mutation set PMID:16911514
- CHC1 (clathrin heavy chain): null, systematic mutation set PMID:16911514
- ERG3 (C-5 sterol desaturase): null, systematic mutation set PMID:16911514
- SOD1 (superoxide dismutase SOD1): null, systematic mutation set PMID:16911514
- YKR041W (uncharacterized protein): null, systematic mutation set PMID:16911514
- IRA2 (Ras GTPase activating protein IRA2): null, systematic mutation set PMID:16911514
- SNF5 (Snf5p): null, systematic mutation set PMID:16911514
- SNF6 (Snf6p): null, systematic mutation set PMID:16911514
- HOM3 (aspartate kinase): null, systematic mutation set PMID:16911514
- YCL007C: null, systematic mutation set PMID:16911514
- DEF1 (DNA damage-responsive RNA polymerase-degradation factor DEF1): null, systematic mutation set PMID:16911514
- ECM3 (putative ATPase ECM3): null, systematic mutation set PMID:16911514
- GON7 (chromatin DNA-binding EKC/KEOPS complex subunit GON7): null, systematic mutation set PMID:16911514
- BCK1 (mitogen-activated protein kinase kinase kinase BCK1): null, systematic mutation set PMID:16911514

Phenotype: resistance to chemicals: decreased ((S)-lactic acid, pH2.9))
Parent terms: is a resistance to chemicals: decreased
